Gene list: GOBP_POSITIVE_REGULATION_OF_AUTOPHAGY
Species: Mus musculus
Database: MSigDB 2026.2.Mm, GO biological process
Description: positive regulation of autophagy
Exact source: GO:0010508

Members (183):
Wdr24, Atg5, Supt5, Foxo3, Pink1, Dapk1, Mefv, Slc25a4, Gnai3, Ralb, Dcn, Flcn, Hk2, Ccny, Il4, Ddit3, Hmgb1, Hif1a, Trim23, Adrb2, Prkaa1, Rab37, Larp1, Epm2a, Sesn1,
Snx30, Wdr45, Ufl1, Rpgr, Ddrgk1, Sptlc2, Smo, C9orf72, Tomm7, Trim32, Mtor, Wipi1, Tsc1, Mtdh, Ube2a, Ubr4, Cers1, Atm, Atg7, Slc25a5, Ambra1, Sptlc1, Snx4, Cdc37, Tpcn1,
Xbp1, Atp5if1, Trim8, Ifnb1, Trim27, Atg101, Optn, Rock1, Gsk3b, Tfeb, Sh3glb1, Atg13, Bnip3, Cdk16, Usp7, Usp20, Prkd1, Gpsm1, Mid2, Kdr, Mul1, Deptor, Prkn, Atg16l1, Huwe1,
Map2k1, Trim65, Plk3, Pnpla5, Endog, Ormdl3, Smcr8, Depdc5, Zc3h12a, Stk38l, Rnf152, Ikbkg, Bag3, Vdac1, Setd2, Nod1, Sqstm1, Mapk3, Snx7, Tlr9, Gsk3a, Moap1, Usp33, Cdk5rap3, Tbk1,
Trp53inp1, Stk11, Sesn2, Fbxo7, Tsc2, Btrc, Camkk2, Sesn3, Nprl3, Nod2, Irgm2, Cul1, Irgm1, Calcoco2, Pip4k2c, Ripk2, Gba1, Trim13, Map3k7, Svip, Tlr2, Chek2, Pafah1b2, Hmox1, Pip4k2a,
Foxo1, Becn1, Trim21, Hspb8, Irgq, Lrsam1, Bid, Bnip3l, Rufy4, Eif2ak1, Atg2a, Scoc, Plekhf1, Dhrsx, Zdhhc19, Csnk1a1, Csnk2a1, Clec16a, Lrrk2, Tmem59, Fyco1, Rb1cc1, Pim2, Vps13d, Rbx1,
Ticam1, Elavl1, Rps6kb1, Bcl2l11, Syk, Rab12, Rab3gap1, Wac, Stub1, Htt, Ager, Oma1, Elapor1, Rnf31, Slc35d3, Sirt1, Pik3c2a, Kat5, Sting1, Hpse, Plk2, Dele1, Snx18, Igtp, Prkaa2,
Ulk1, Hdac6, Ifng, Pip4k2b, Sh3bp4, Rab3gap2, Tom1, Atf6
